Organism: Homo sapiens
Source: Harmonizome dataset GeneRIF Biological Term Annotations
Set type: biological term
Association: gene-biological term associations from literature-supported statements describing functions of genes
Measurement: association by literature curation

Genes (8):
APOC3, CORT, LPL, SSTR1, SSTR2, SSTR3, SSTR4, SSTR5

Gene list: sst1
